# paroxetine BOSS

Organism: Homo sapiens
Source: Enrichr library DSigDB
Set type: genes related to a drug: targets, kinase assay hits, perturbation signatures and literature links
Resource: http://tanlab.ucdenver.edu/DSigDB/DSigDBv1.0/

Genes (24):
- ACHE (acetylcholinesterase (Yt blood group))
- AR (androgen receptor)
- ATXN2 (ataxin 2)
- BBS9 (Bardet-Biedl syndrome 9)
- BDNF-AS (BDNF antisense RNA)
- CD52 (CD52 molecule)
- CDT1 (chromatin licensing and DNA replication factor 1)
- CYGB (cytoglobin)
- CYP2B6 (cytochrome P450 family 2 subfamily B member 6)
- CYP2C8 (cytochrome P450 family 2 subfamily C member 8)
- CYREN (cell cycle regulator of NHEJ)
- DDR2 (discoidin domain receptor tyrosine kinase 2)
- EHMT2 (euchromatic histone lysine methyltransferase 2)
- HLP (hyperkeratosis lenticularis perstans)
- HTR2A (5-hydroxytryptamine receptor 2A)
- HTR4 (5-hydroxytryptamine receptor 4)
- HTT (huntingtin)
- ISYNA1 (inositol-3-phosphate synthase 1)
- MAOB (monoamine oxidase B)
- MTOR (mechanistic target of rapamycin kinase)
- P2RY2 (purinergic receptor P2Y2)
- PPIG (peptidylprolyl isomerase G)
- SLC6A3 (solute carrier family 6 member 3)
- TDP1 (tyrosyl-DNA phosphodiesterase 1)
